Phenotype: resistance to chemicals: decreased (flusilazole)
Species: Saccharomyces cerevisiae S288C
Database: Saccharomyces Genome Database phenotype annotations
Parent terms: is a resistance to chemicals: decreased

Genes whose perturbation gives this phenotype (114):
- SOL2 (Sol2p): null, homozygous diploid, competitive growth, sensitive at the IC20 concentration of flusilazole relative to wt PMID:32919014
- PCD1 (8-oxo-dGTP diphosphatase): null, homozygous diploid, competitive growth, sensitive at the IC50 concentration of flusilazole relative to wt PMID:32919014
- RGP1 (Rgp1p): null, homozygous diploid, competitive growth, sensitive at the IC20 concentration of flusilazole relative to wt PMID:32919014
- HOS1 (histone deacetylase): null, homozygous diploid, competitive growth, sensitive at the IC20 concentration of flusilazole relative to wt PMID:32919014
- LYS14 (Lys14p): null, homozygous diploid, competitive growth, sensitive at the IC20 concentration of flusilazole relative to wt PMID:32919014
- TEX1 (Tex1p): null, homozygous diploid, competitive growth, sensitive at the IC20 concentration of flusilazole relative to wt PMID:32919014
- IMP21 (Imp21p): null, homozygous diploid, competitive growth, sensitive at the IC50 concentration of flusilazole relative to wt PMID:32919014
- PDR5 (ATP-binding cassette multidrug transporter PDR5): null, homozygous diploid, competitive growth, sensitive at the IC20 concentration of flusilazole relative to wt PMID:32919014
- YPR059C: null, homozygous diploid, competitive growth, sensitive at the IC20 concentration of flusilazole relative to wt PMID:32919014
- RPL34B (60S ribosomal protein eL34 RPL34B): null, homozygous diploid, competitive growth, sensitive at the IC20 concentration of flusilazole relative to wt PMID:32919014
- MRPS5 (mitochondrial 37S ribosomal protein uS5m MRPS5): null, homozygous diploid, competitive growth, sensitive at the IC20 concentration of flusilazole relative to wt PMID:32919014
- TRP2 (anthranilate synthase TRP2): null, homozygous diploid, competitive growth, sensitive at the IC20 concentration of flusilazole relative to wt PMID:32919014
- YGL132W: null, homozygous diploid, competitive growth, sensitive at the IC20 concentration of flusilazole relative to wt PMID:32919014
- FIG1 (Fig1p): null, homozygous diploid, competitive growth, sensitive at the IC50 concentration of flusilazole relative to wt PMID:32919014
- PHO3 (acid phosphatase PHO3): null, homozygous diploid, competitive growth, sensitive at the IC50 concentration of flusilazole relative to wt PMID:32919014
- MIL1 (Mil1p): null, homozygous diploid, competitive growth, sensitive at the IC50 concentration of flusilazole relative to wt PMID:32919014
- NCB2 (negative cofactor 2 transcription regulator complex subunit NCB2): null, heterozygous diploid, competitive growth, sensitive at the IC20 concentration of flusilazole relative to wt PMID:32919014
- MRS1 (Mrs1p): null, homozygous diploid, competitive growth, sensitive at the IC50 concentration of flusilazole relative to wt PMID:32919014
- YOR169C: null, heterozygous diploid, competitive growth, sensitive at the IC20 concentration of flusilazole relative to wt PMID:32919014
- APS1 (Aps1p): null, homozygous diploid, competitive growth, sensitive at the IC20 concentration of flusilazole relative to wt PMID:32919014
- SSQ1 (Hsp70 family ATPase SSQ1): null, homozygous diploid, competitive growth, sensitive at the IC50 concentration of flusilazole relative to wt PMID:32919014
- RCN1 (Rcn1p): null, homozygous diploid, competitive growth, sensitive at the IC10 concentration of flusilazole relative to wt PMID:32919014
- YDR094W: null, homozygous diploid, competitive growth, sensitive at the IC50 concentration of flusilazole relative to wt PMID:32919014
- YGL138C (uncharacterized protein): null, homozygous diploid, competitive growth, sensitive at the IC20 concentration of flusilazole relative to wt PMID:32919014
- TRX1 (thioredoxin TRX1): null, homozygous diploid, competitive growth, sensitive at the IC50 concentration of flusilazole relative to wt PMID:32919014
- MTC4 (Mtc4p): null, homozygous diploid, competitive growth, sensitive at the IC20 concentration of flusilazole relative to wt PMID:32919014
- MGE1 (mitochondrial nucleotide exchange factor MGE1): null, heterozygous diploid, competitive growth, sensitive at the IC50 concentration of flusilazole relative to wt PMID:32919014
- THI3 (branched-chain-2-oxoacid decarboxylase THI3): null, homozygous diploid, competitive growth, sensitive at the IC50 concentration of flusilazole relative to wt PMID:32919014
- ARO2 (bifunctional chorismate synthase/riboflavin reductase): null, homozygous diploid, competitive growth, sensitive at the IC20 concentration of flusilazole relative to wt PMID:32919014
- YIL171W (pseudo): null, homozygous diploid, competitive growth, sensitive at the IC50 concentration of flusilazole relative to wt PMID:32919014
- CDC34 (SCF E2 ubiquitin-protein ligase catalytic subunit CDC34): null, heterozygous diploid, competitive growth, sensitive at the IC50 concentration of flusilazole relative to wt PMID:32919014
- PEX8 (Pex8p): null, homozygous diploid, competitive growth, sensitive at the IC20 concentration of flusilazole relative to wt PMID:32919014
- YLR169W: null, homozygous diploid, competitive growth, sensitive at the IC20 concentration of flusilazole relative to wt PMID:32919014
- RML2 (mitochondrial 54S ribosomal protein uL2m RML2): null, homozygous diploid, competitive growth, sensitive at the IC50 concentration of flusilazole relative to wt PMID:32919014
- KRE5 (Kre5p): null, heterozygous diploid, competitive growth, sensitive at the IC20 concentration of flusilazole relative to wt PMID:32919014
- SIP18 (Sip18p): null, homozygous diploid, competitive growth, sensitive at the IC20 concentration of flusilazole relative to wt PMID:32919014
- ARC18 (Arc18p): null, homozygous diploid, competitive growth, sensitive at the IC50 concentration of flusilazole relative to wt PMID:32919014
- DOT1 (histone methyltransferase DOT1): null, homozygous diploid, competitive growth, sensitive at the IC20 concentration of flusilazole relative to wt PMID:32919014
- YER066C-A: null, homozygous diploid, competitive growth, sensitive at the IC20 concentration of flusilazole relative to wt PMID:32919014
- CDC5 (polo kinase CDC5): null, heterozygous diploid, competitive growth, sensitive at the IC20 concentration of flusilazole relative to wt PMID:32919014
- AIM34 (Aim34p): null, homozygous diploid, competitive growth, sensitive at the IC50 concentration of flusilazole relative to wt PMID:32919014
- NOC2 (mRNA-binding ribosome synthesis protein NOC2): null, heterozygous diploid, competitive growth, sensitive at the IC50 concentration of flusilazole relative to wt PMID:32919014
- ARH1 (NADPH-adrenodoxin reductase): null, heterozygous diploid, competitive growth, sensitive at the IC20 concentration of flusilazole relative to wt PMID:32919014
- MTC2 (Mtc2p): null, homozygous diploid, competitive growth, sensitive at the IC20 concentration of flusilazole relative to wt PMID:32919014
- NRP1 (Nrp1p): null, homozygous diploid, competitive growth, sensitive at the IC50 concentration of flusilazole relative to wt PMID:32919014
- PNG1 (peptide-N4-(N-acetyl-beta-glucosaminyl)asparagine amidase): null, homozygous diploid, competitive growth, sensitive at the IC20 concentration of flusilazole relative to wt PMID:32919014
- SCS7 (fatty acid alpha-hydroxylase): null, homozygous diploid, competitive growth, sensitive at the IC20 concentration of flusilazole relative to wt PMID:32919014
- POL3 (DNA-directed DNA polymerase delta POL3): null, heterozygous diploid, competitive growth, sensitive at the IC50 concentration of flusilazole relative to wt PMID:32919014
- HAL5 (protein kinase HAL5): null, homozygous diploid, competitive growth, sensitive at the IC50 concentration of flusilazole relative to wt PMID:32919014
- ROM1 (Rho family guanine nucleotide exchange factor ROM1): null, homozygous diploid, competitive growth, sensitive at the IC20 concentration of flusilazole relative to wt PMID:32919014
- MRS4 (Fe(2+) transporter): null, homozygous diploid, competitive growth, sensitive at the IC20 concentration of flusilazole relative to wt PMID:32919014
- YML018C (uncharacterized protein): null, homozygous diploid, competitive growth, sensitive at the IC50 concentration of flusilazole relative to wt PMID:32919014
- BAP2 (branched-chain amino acid permease BAP2): null, homozygous diploid, competitive growth, sensitive at the IC20 concentration of flusilazole relative to wt PMID:32919014
- TCM62 (Tcm62p): null, homozygous diploid, competitive growth, sensitive at the IC20 concentration of flusilazole relative to wt PMID:32919014
- YGR137W: null, homozygous diploid, competitive growth, sensitive at the IC20 concentration of flusilazole relative to wt PMID:32919014
- YDR274C (uncharacterized protein): null, homozygous diploid, competitive growth, sensitive at the IC50 concentration of flusilazole relative to wt PMID:32919014
- ADP1 (putative ATP-dependent permease ADP1): null, homozygous diploid, competitive growth, sensitive at the IC20 concentration of flusilazole relative to wt PMID:32919014
- IOC4 (Ioc4p): null, homozygous diploid, competitive growth, sensitive at the IC20 concentration of flusilazole relative to wt PMID:32919014
- NVJ3 (Nvj3p): null, homozygous diploid, competitive growth, sensitive at the IC50 concentration of flusilazole relative to wt PMID:32919014
- IPI1 (Ipi1p): null, heterozygous diploid, competitive growth, sensitive at the IC50 concentration of flusilazole relative to wt PMID:32919014
- RSM24 (mitochondrial 37S ribosomal protein mS35 RSM24): null, homozygous diploid, competitive growth, sensitive at the IC20 concentration of flusilazole relative to wt PMID:32919014
- TIS11 (Tis11p): null, homozygous diploid, competitive growth, sensitive at the IC50 concentration of flusilazole relative to wt PMID:32919014
- MRPL25 (mitochondrial 54S ribosomal protein mL59 MRPL25): null, homozygous diploid, competitive growth, sensitive at the IC20 concentration of flusilazole relative to wt PMID:32919014
- FUN19 (Fun19p): null, homozygous diploid, competitive growth, sensitive at the IC50 concentration of flusilazole relative to wt PMID:32919014
- RPL9A (60S ribosomal protein uL6 RPL9A): null, homozygous diploid, competitive growth, sensitive at the IC50 concentration of flusilazole relative to wt PMID:32919014
- YGR126W (uncharacterized protein): null, homozygous diploid, competitive growth, sensitive at the IC50 concentration of flusilazole relative to wt PMID:32919014
- EMC2 (Emc2p): null, homozygous diploid, competitive growth, sensitive at the IC20 concentration of flusilazole relative to wt PMID:32919014
- APL2 (Apl2p): null, homozygous diploid, competitive growth, sensitive at the IC50 concentration of flusilazole relative to wt PMID:32919014
- YLR171W: null, homozygous diploid, competitive growth, sensitive at the IC20 concentration of flusilazole relative to wt PMID:32919014
- MIG3 (Mig3p): null, homozygous diploid, competitive growth, sensitive at the IC50 concentration of flusilazole relative to wt PMID:32919014
- EAF6 (Eaf6p): null, homozygous diploid, competitive growth, sensitive at the IC50 concentration of flusilazole relative to wt PMID:32919014
- MSB3 (Rab GTPase-activating protein MSB3): null, homozygous diploid, competitive growth, sensitive at the IC50 concentration of flusilazole relative to wt PMID:32919014
- ZIP1 (Zip1p): null, homozygous diploid, competitive growth, sensitive at the IC50 concentration of flusilazole relative to wt PMID:32919014
- NRG2 (Nrg2p): null, homozygous diploid, competitive growth, sensitive at the IC50 concentration of flusilazole relative to wt PMID:32919014
- CNB1 (calcineurin regulatory subunit B): null, homozygous diploid, competitive growth, sensitive at the IC20 concentration of flusilazole relative to wt PMID:32919014
- ERV1 (flavin-linked sulfhydryl oxidase): null, heterozygous diploid, competitive growth, sensitive at the IC50 concentration of flusilazole relative to wt PMID:32919014
- ATP25 (Atp25p): null, homozygous diploid, competitive growth, sensitive at the IC20 concentration of flusilazole relative to wt PMID:32919014
- PIS1 (CDP-diacylglycerol--inositol 3-phosphatidyltransferase): null, heterozygous diploid, competitive growth, sensitive at the IC20 concentration of flusilazole relative to wt PMID:32919014
- MAE1 (malate dehydrogenase (oxaloacetate-decarboxylating)): null, homozygous diploid, competitive growth, sensitive at the IC50 concentration of flusilazole relative to wt PMID:32919014
- APM1 (Apm1p): null, homozygous diploid, competitive growth, sensitive at the IC50 concentration of flusilazole relative to wt PMID:32919014
- HEH2 (Heh2p): null, homozygous diploid, competitive growth, sensitive at the IC20 concentration of flusilazole relative to wt PMID:32919014
- MSN5 (karyopherin MSN5): null, homozygous diploid, competitive growth, sensitive at the IC50 concentration of flusilazole relative to wt PMID:32919014
- YPL197C: null, homozygous diploid, competitive growth, sensitive at the IC50 concentration of flusilazole relative to wt PMID:32919014
- YCL046W: null, homozygous diploid, competitive growth, sensitive at the IC50 concentration of flusilazole relative to wt PMID:32919014
- YKL107W (putative short-chain dehydrogenase/reductase): null, homozygous diploid, competitive growth, sensitive at the IC50 concentration of flusilazole relative to wt PMID:32919014
- END3 (End3p): null, homozygous diploid, competitive growth, sensitive at the IC20 concentration of flusilazole relative to wt PMID:32919014
- MTC6 (Mtc6p): null, homozygous diploid, competitive growth, sensitive at the IC50 concentration of flusilazole relative to wt PMID:32919014
- OAF3 (Oaf3p): null, homozygous diploid, competitive growth, sensitive at the IC20 concentration of flusilazole relative to wt PMID:32919014
- RAD16 (DNA repair protein RAD16): null, homozygous diploid, competitive growth, sensitive at the IC20 concentration of flusilazole relative to wt PMID:32919014
- EKI1 (bifunctional choline kinase/ethanolamine kinase EKI1): null, homozygous diploid, competitive growth, sensitive at the IC50 concentration of flusilazole relative to wt PMID:32919014
- REC8 (Rec8p): null, homozygous diploid, competitive growth, sensitive at the IC20 concentration of flusilazole relative to wt PMID:32919014
- HRR25 (serine/threonine protein kinase HRR25): null, heterozygous diploid, competitive growth, sensitive at the IC20 concentration of flusilazole relative to wt PMID:32919014
- YOR200W: null, homozygous diploid, competitive growth, sensitive at the IC50 concentration of flusilazole relative to wt PMID:32919014
- MKK2 (putative mitogen-activated protein kinase kinase MKK2): null, homozygous diploid, competitive growth, sensitive at the IC50 concentration of flusilazole relative to wt PMID:32919014
- MTM1 (Mtm1p): null, homozygous diploid, competitive growth, sensitive at the IC50 concentration of flusilazole relative to wt PMID:32919014
- ALD3 (aldehyde dehydrogenase (NAD(+)) ALD3): null, homozygous diploid, competitive growth, sensitive at the IC20 concentration of flusilazole relative to wt PMID:32919014
- MRPL33 (mitochondrial 54S ribosomal protein uL30m MRPL33): null, homozygous diploid, competitive growth, sensitive at the IC20 concentration of flusilazole relative to wt PMID:32919014
- TMS1 (Tms1p): null, homozygous diploid, competitive growth, sensitive at the IC20 concentration of flusilazole relative to wt PMID:32919014
- PSY4 (Psy4p): null, homozygous diploid, competitive growth, sensitive at the IC20 concentration of flusilazole relative to wt PMID:32919014
- YGR176W: null, homozygous diploid, competitive growth, sensitive at the IC20 concentration of flusilazole relative to wt PMID:32919014
- HSF1 (stress-responsive transcription factor HSF1): null, heterozygous diploid, competitive growth, sensitive at the IC50 concentration of flusilazole relative to wt PMID:32919014
- YOL024W (uncharacterized protein): null, homozygous diploid, competitive growth, sensitive at the IC20 concentration of flusilazole relative to wt PMID:32919014
- YKL096C-B (uncharacterized protein): null, homozygous diploid, competitive growth, sensitive at the IC20 concentration of flusilazole relative to wt PMID:32919014
- UTR1 (NADH/NAD(+) kinase): null, homozygous diploid, competitive growth, sensitive at the IC20 concentration of flusilazole relative to wt PMID:32919014
- SEC7 (Arf family guanine nucleotide exchange factor SEC7): null, heterozygous diploid, competitive growth, sensitive at the IC20 concentration of flusilazole relative to wt PMID:32919014
- APL4 (AP-1 complex subunit gamma): null, homozygous diploid, competitive growth, sensitive at the IC20 concentration of flusilazole relative to wt PMID:32919014
- PRM5 (pheromone-regulated protein PRM5): null, homozygous diploid, competitive growth, sensitive at the IC20 concentration of flusilazole relative to wt PMID:32919014
- NMA111 (Nma111p): null, homozygous diploid, competitive growth, sensitive at the IC20 concentration of flusilazole relative to wt PMID:32919014
- TRP3 (bifunctional anthranilate synthase/indole-3-glycerol-phosphate synthase): null, homozygous diploid, competitive growth, sensitive at the IC20 concentration of flusilazole relative to wt PMID:32919014
- TRP1 (phosphoribosylanthranilate isomerase TRP1): null, homozygous diploid, competitive growth, sensitive at the IC20 concentration of flusilazole relative to wt PMID:32919014
- YCF1 (ATP-binding cassette glutathione S-conjugate transporter YCF1): null, classical genetics PMID:32359550
- YOR338W (uncharacterized protein): null, homozygous diploid, competitive growth, sensitive at the IC20 concentration of flusilazole relative to wt PMID:32919014
- RPS14B (40S ribosomal protein uS11 RPS14B): null, homozygous diploid, competitive growth, sensitive at the IC50 concentration of flusilazole relative to wt PMID:32919014
- LAA2 (Laa2p): null, homozygous diploid, competitive growth, sensitive at the IC20 concentration of flusilazole relative to wt PMID:32919014
